calcium ion transmembrane transporter activity (GO:0015085)
Caenorhabditis elegans, WormEnrichr library GO Molecular Function 2018

Set type: genes annotated to a Gene Ontology molecular function

Genes (16):
- ncx-4 (Sodium/calcium exchanger membrane region domain-containing protein)
- pmr-1 (Calcium-transporting ATPase)
- mca-2 (Calcium-transporting ATPase)
- cup-5 (Polycystin cation channel PKD1/PKD2 domain-containing protein)
- ocr-4 (Ion transport domain-containing protein)
- osm-9 (Ion transport domain-containing protein)
- ocr-2 (Ion transport domain-containing protein)
- mca-1 (Plasma membrane calcium-transporting ATPase mca-1)
- pkd-2 (Polycystin-2)
- ocr-3 (Ion transport domain-containing protein)
- lov-1 (Location of vulva defective 1)
- mca-3 (Calcium-transporting ATPase)
- ncx-5 (Sodium/calcium exchanger membrane region domain-containing protein)
- mcu-1 (Calcium uniporter protein, mitochondrial)
- ocr-1 (ANK_REP_REGION domain-containing protein;Ion transport domain-containing protein)
- sca-1 (Calcium-transporting ATPase)
